# MANGOSTENONE G

Organism: Homo sapiens
Source: Probes & Drugs

Targets (4):
- MAL12: biochemical pActivity 4.35
- MAL32: biochemical pActivity 4.35
- MAL62: biochemical pActivity 4.35
- NEU1 (neuraminidase 1): biochemical pActivity 5.0
